Organism: Mus musculus
Source: RegNetwork

Targets (30):
- Hdac2 (histone deacetylase 2)
- Hdac1 (histone deacetylase 1)
- Sall1 (spalt like transcription factor 1)
- Hdac11 (histone deacetylase 11)
- Cbx5 (chromobox 5)
- Rbbp7 (retinoblastoma binding protein 7, chromatin remodeling factor)
- Morf4l1 (mortality factor 4 like 1)
- Mta3 (metastasis associated 3)
- Gatad2a (GATA zinc finger domain containing 2A)
- Hdac4 (histone deacetylase 4)
- Hr (Hr, lysine demethylase and nuclear receptor corepressor)
- Zfp217 (zinc finger protein 217)
- Hdac6 (histone deacetylase 6)
- Sap30 (Sin3A associated protein 30)
- Nfyc (nuclear transcription factor-Y gamma)
- Suds3 (suppressor of defective silencing 3 homolog (S. cerevisiae))
- Hdac10 (histone deacetylase 10)
- Nfya (nuclear transcription factor-Y alpha)
- Csnk2a1 (casein kinase 2, alpha 1 polypeptide)
- Sap18 (Sin3A-associated polypeptide 18)
- Rbbp4 (retinoblastoma binding protein 4, chromatin remodeling factor)
- Hdac8 (histone deacetylase 8)
- Mbd2 (methyl-CpG binding domain protein 2)
- Hdac7 (histone deacetylase 7)
- Mbd3 (methyl-CpG binding domain protein 3)
- Satb2 (special AT-rich sequence binding protein 2)
- Mta2 (metastasis-associated gene family, member 2)
- H3f3a (H3.3 histone A)
- Phf12 (PHD finger protein 12)
- Phf21a (PHD finger protein 21A)

Regulator: Ing2 (inhibitor of growth family, member 2)
